# PLK2 (polo like kinase 2)

Organism: Homo sapiens
Source: KEA3, The Kinase Library library
Content: substrates predicted from peptide-array kinase motifs

Predicted substrates (707):
AAGAB, AATF, ABCA2, ACACA, ACSL4, ACVR1B, ADAMTS19, ADAR, ADISSP, ADNP, ADRA2A, ADRM1, AFAP1, AFF4, AKAP13, ALMS1, ANAPC5, ANK2, ANKLE2, ANKS3, ANP32A, ANXA2, ANXA6, APC, APP,
ARAP1, ARHGAP15, ARHGAP9, ARHGEF12, ARHGEF2, ARHGEF28, ARID4A, ARID4B, ARK2N, ARRB1, ARVCF, ASXL2, ATF7IP, ATG2B, ATG9A, ATP10A, ATP5F1A, ATP6V0A2, ATRX, ATXN10, AVEN, BASP1, BAZ1B, BAZ2A, BCL6,
BCLAF1, BECN1, BET1, BIRC6, BIVM-ERCC5, BLM, BMS1, BOD1L1, BOP1, BPTF, BRCA1, BRF1, BRMS1, BSN, BUB1, BZW1, BZW2, C2CD2, CA9, CABIN1, CAMSAP2, CAMSAP3, CAMTA2, CASP3, CASP8AP2,
CASZ1, CBL, CBX1, CC2D1A, CCAR1, CCDC138, CCDC8, CCDC82, CCDC97, CCNB2, CCNH, CD79B, CDC25B, CDC34, CDC37, CDC45, CDH1, CDH3, CDKN3, CDV3, CDYL, CEBPZ, CENPC, CENPT, CEP162,
CEP164, CEP350, CEP43, CEP68, CERS2, CERS4, CERS5, CERS6, CFAP418, CHD4, CHD7, CHD8, CHD9, CHGB, CIAPIN1, CIC, CLASP1, CLASP2, CLGN, CLIC4, CLMN, CLNS1A, CLPX, CLSPN, CNTROB,
CPD, CPLX1, CPSF3, CREB1, CSE1L, CST3, CTDP1, CTNNA2, CTNNA3, CTNND1, CTPS2, CTR9, CUEDC1, CWC27, DAPP1, DCAF8, DCLK1, DDX21, DDX27, DDX46, DEK, DENND4A, DHPS, DIAPH1, DIDO1,
DIS3L2, DMTN, DNAJC1, DNAJC2, DNAJC21, DPF3, DST, DYSF, EAPP, EBAG9, EDC4, EEF1B2, EFTUD2, EHD2, EHMT2, EIF1AD, EIF2B5, EIF2S2, EIF3B, EIF3C, EIF3CL, EIF4G2, EIF4G3, EIF5, EIF5B,
ELL2, ENTR1, EP400, EPB41L1, EPC2, ERBIN, ERCC5, ERCC6, ERCC6L, ERICH4, ESF1, EVA1B, EXOSC7, F5, FAM13A, FAM161A, FAM169A, FAM174B, FAM177A1, FANCA, FANCB, FANCD2, FANCM, FARP2, FERMT1,
FERMT2, FIP1L1, FLCN, FNBP1, FNBP4, FNDC1, FRA10AC1, FRMD3, FRYL, FSD2, FTO, FTSJ3, FUNDC1, FURIN, FXYD1, FYB1, G3BP2, GCFC2, GCOM1, GCSAML, GEMIN5, GEMIN8, GGPS1, GNL2, GPALPP1,
GPAM, GPATCH11, GPATCH4, GPBP1, GPN1, GPRASP2, GRIP1, GSE1, HAUS1, HDAC1, HDAC2, HDAC5, HDGF, HDGFL3, HERPUD2, HEXIM2, HIRIP3, HNF1A, HNRNPC, HNRNPH1, HNRNPH2, HNRNPUL2, HP1BP3, HRAS, HRC,
HS1BP3, HSP90AA1, HSP90AB1, HSPA5, HTATSF1, HUWE1, ICE1, IFFO1, IFI16, IFIH1, IFNAR2, IGF2R, IGFBP5, IKBKB, IKZF2, ILF2, ILF3, INCENP, INF2, INO80, INTS1, IP6K2, IPO5, IPO8, IRAG1,
ISY1, ITGB3BP, IWS1, JRK, KANSL2, KAT6A, KDM1A, KDM2A, KDM2B, KDM4C, KDM5A, KIDINS220, KIF13A, KLHDC4, KPNA3, LARP1B, LAT2, LATS1, LCP2, LDB1, LIG1, LIMA1, LOC102724159, LRFN1, LSG1,
LTV1, LYST, MAGED2, MAGED4, MAGED4B, MAK16, MAP1A, MAP3K4, MAPKBP1, MARCHF7, MATR3, MBD2, MCM10, MCM3, MCM6, MDC1, MDM2, MFAP1, MFF, MFSD11, MIA3, MIER1, MIER2, MIER3, MKI67,
MLLT1, MLPH, MLXIP, MON1A, MPHOSPH10, MPHOSPH8, MRNIP, MRPS27, MRTFA, MRTO4, MSANTD4, MSL3, MTFR2, MTRES1, MTX3, MYBBP1A, MYBL2, MYCBP2, MYH1, MYH13, MYH2, MYH6, MYH7, MYLK, MYO18A,
NAF1, NAP1L1, NASP, NAV2, NBAS, NBN, NCAPG, NCBP3, NCK1, NEBL, NECTIN2, NECTIN3, NEK1, NEK3, NEMF, NES, NEXN, NFKBIA, NHERF1, NHS, NIBAN1, NIN, NIPBL, NKX2-2, NKX3-1,
NOA1, NOB1, NOL8, NOLC1, NOM1, NOP2, NOP56, NOP58, NPHP1, NPM1, NPM3, NRBP2, NUCKS1, NUCLEOLIN, NUP107, NUP98, NUPR1, OCRL, OFD1, OLR1, OPTN, ORC6, OSBP, OSBPL3, OSBPL5,
OTUD4, OVOL2, OXR1, PABPC1L2A, PABPC1L2B, PACS1, PACSIN2, PACSIN3, PAF1, PAGR1, PALM2AKAP2, PARD3, PARD6G, PATJ, PAXBP1, PBK, PBRM1, PCM1, PCNP, PCNX3, PDAP1, PDCD11, PDCL, PDE4D, PDIA3,
PDS5B, PDXDC1, PDZD8, PELO, PELP1, PEX1, PEX14, PEX19, PGRMC1, PGRMC2, PHACTR4, PHF10, PHF14, PHF3, PHF6, PHF8, PHIP, PHRF1, PJA2, PLA2G4A, PLCB1, PLEKHF1, PLEKHF2, PLEKHG1, PNMA2,
PODXL, POLD1, POLE3, POLR2E, POLR2M, POLR3GL, POMC, POP5, POU2F1, PPIP5K2, PPP1R1B, PRB1, PRCC, PRDM2, PRDM4, PRH1, PRH2, PRKDC, PRPF3, PRRC2B, PSEN2, PSMA3, PSME3, PSME4, PTDSS1,
PTGES3, PTK2, PTPRCAP, PUS3, PWP1, PWP2, QSER1, RABGAP1L, RAD21, RALBP1, RANBP2, RANBP3, RB1, RBBP6, RBM10, RBM25, RBM34, RBPJ, RCAN3, RCN1, RERE, RFC1, RFFL, RGPD1, RGPD2,
RGPD3, RGPD4, RHBDF1, RHBDF2, RIC8A, RIF1, RILP, RIOK2, RIOK3, RNF139, RNF169, RNF20, RNF34, RNF4, RPL22L1, RPP38, RREB1, RRP1B, RRP9, RSF1, RSRC1, RTN3, RUBCN, RUNDC1, RWDD4,
S100A14, SAAL1, SAFB, SAFB2, SALL2, SAP130, SAP30L, SART1, SBF2, SCAF11, SCNM1, SCRIB, SDAD1, SDK2, SEC63, SELENBP1, SENP6, SEPTIN1, SEPTIN4, SEPTIN5, SERPINB5, SESN2, SETD1B, SF3A1, SF3A3,
SF3B2, SFSWAP, SGTA, SHROOM2, SLC12A4, SLC12A7, SLC16A1, SLC35A5, SLC41A2, SLC4A1AP, SLC4A2, SLC6A15, SLC7A6OS, SLC9A5, SLC9A7, SLF2, SLTM, SMARCA1, SMARCA2, SMARCA4, SMARCA5, SMARCAD1, SMARCC1, SMARCC2, SNAPC5,
SNCB, SNRK, SNX15, SNX24, SNX29, SP1, SPAG9, SPARCL1, SPECC1L, SPIRE1, SPTBN1, SPTLC3, SRRT, SSH2, SSR1, SST, STAG1, STK3, STK4, STRIP1, STRN3, STRN4, STT3B, STXBP4, SUDS3,
SVIL, SYAP1, SYNE2, SYNRG, TACC1, TAF11, TANK, TAOK3, TAX1BP1, TBC1D1, TBC1D23, TBC1D2B, TCAP, TCEAL3, TCEAL5, TCEAL8, TCF3, TCOF1, TERF2, TFIP11, TGFBR1, TGS1, THOC1, THOC5, THRAP3,
TICRR, TJP1, TJP2, TMEM35A, TMEM45A, TMEM51, TMX1, TMX4, TNPO1, TOP2A, TOPBP1, TOR1AIP1, TP53BP1, TPR, TRADD, TRAF7, TRIM28, TRIP12, TRIP4, TRMT112, TRPC3, TSC1, TTC1, TTF1, TUBB1,
TUBB3, TVP23B, TVP23C, TYSND1, U2SURP, UBE2R2, UBN1, UBR4, UIMC1, UNC93B1, UPF2, USO1, USP15, USP20, USP34, USP47, UTP18, UTP3, UTP6, UVSSA, VAMP4, VCAN, VCP, VLDLR, VPS13A,
VTN, WASF2, WASHC2A, WASHC2C, WBP11, WDR43, WDR44, WDR55, WDR75, WWC2, XPC, XPO4, XRCC6, XRN1, YBX3, YLPM1, YWHAE, YWHAZ, ZC3H15, ZC3H18, ZC3H8, ZC3HAV1, ZCCHC2, ZDBF2, ZEB1,
ZHX3, ZNF18, ZNF207, ZNF609, ZNF638, ZNF652, ZZZ3
